Transcription factor: Nr0b1 (nuclear receptor subfamily 0, group B, member 1)
Species: Mus musculus
Database: DoRothEA, low-confidence levels D and E
Confidence scale: A (highest, curated) to E (lowest, predicted from motifs or co-expression)

Confidence D, negative mode of regulation (8):
- Camp (cathelicidin antimicrobial peptide)
- Cyp19a1 (cytochrome P450, family 19, subfamily a, polypeptide 1)
- Esrrg (estrogen-related receptor gamma)
- Star (steroidogenic acute regulatory protein)
- Amh (anti-Mullerian hormone)
- Cyp17a1 (cytochrome P450, family 17, subfamily a, polypeptide 1)
- Nr1h4 (nuclear receptor subfamily 1, group H, member 4)
- Nr5a1 (nuclear receptor subfamily 5, group A, member 1)

Confidence D, positive mode of regulation (2):
Nos1, Pbx1
